# FOXP3 (forkhead box P3) (part 1 of 2)

Organism: Homo sapiens
Source: GTRD 20.06
Method: at least one ChIP-seq meta-cluster of the factor in the promoter, -1000 to +100 bp from the transcription start site

Bound genes (3948):
AACS, AAGAB, AAK1, AAMDC, AAR2, AASDHPPT, ABCB10, ABCB9, ABCC3, ABCD2, ABCF1, ABHD13, ABHD5, ABLIM1, ABR, AC002310.4, AC004908.2, AC005288.1, AC005332.4, AC005342.1, AC005523.1, AC005580.1, AC005696.1, AC005786.2, AC005920.1,
AC005920.4, AC006299.1, AC006449.6, AC007513.1, AC008438.2, AC008572.1, AC008735.2, AC008738.1, AC009126.1, AC009133.3, AC009133.4, AC009163.7, AC009403.2, AC009495.3, AC009812.1, AC009948.2, AC010654.1, AC011445.2, AC011455.1, AC011511.3, AC012313.9, AC013394.1, AC015795.1, AC015819.2, AC016027.1,
AC016257.1, AC016773.1, AC016831.1, AC017083.1, AC018926.2, AC020910.5, AC021016.3, AC022336.2, AC022364.1, AC022726.1, AC022784.3, AC022916.1, AC023389.1, AC024267.6, AC027682.4, AC034102.3, AC034102.6, AC048341.2, AC068205.2, AC068389.2, AC068473.5, AC068724.1, AC069213.1, AC073655.2, AC074032.1,
AC078846.1, AC079305.1, AC079305.3, AC080013.5, AC087388.1, AC087521.3, AC090360.1, AC090587.2, AC090617.1, AC090948.2, AC091027.2, AC091271.1, AC092279.1, AC092944.1, AC093249.2, AC093503.1, AC096772.1, AC096920.1, AC098934.4, AC099063.1, AC100835.1, AC103724.3, AC104662.2, AC105137.2, AC106028.2,
AC110769.2, AC112721.2, AC113355.1, AC114956.1, AC114956.3, AC116366.1, AC118553.1, AC118754.2, AC119396.1, AC120042.1, AC120498.9, AC125494.1, AC133550.3, AC134349.1, AC134772.1, AC135048.3, AC135178.4, AC135782.3, AC142472.1, AC145285.3, AC211476.2, AC233992.3, AC242426.2, AC242426.3, AC245014.3,
ACAD11, ACADSB, ACER2, ACKR2, ACO2, ACOT13, ACOT7, ACP2, ACSF3, ACSL3, ACTA2, ACTL6A, ACTMAP, ACTN1, ACTR3, ACTR6, ACVR1, ACYP2, ADAM17, ADAP1, ADAP2, ADAR, ADAT1, ADAT2, ADCY3,
ADCY7, ADD3, ADD3-AS1, ADGRL1-AS1, ADH5, ADISSP, ADK, ADNP, ADORA2A, ADPGK, ADPRM, ADRM1, ADSL, ADTRP, AF127936.1, AFF1, AFG2A, AGA, AGGF1, AGL, AGO1, AGO3, AHCTF1, AHI1, AHI1-DT,
AHNAK, AIDA, AIG1, AK9, AKAP13, AKAP6, AKAP7, AKAP9, AKR1B1, AKT1S1, AL022313.2, AL031665.2, AL031848.2, AL034428.1, AL117332.1, AL121845.4, AL136982.7, AL138831.2, AL138895.1, AL158832.1, AL160313.1, AL161729.2, AL162171.1, AL162258.2, AL162424.1,
AL353708.3, AL353771.1, AL355001.2, AL356055.1, AL357033.3, AL358933.1, AL359878.1, AL392089.1, AL450344.3, AL513320.1, AL591845.1, AL627171.1, AL645939.4, ALAD, ALG10, ALG10B, ALG11, ALG14, ALG3, ALG5, ALKBH3, AMBRA1, AMDHD1, AMER1, AMIGO2,
AMN1, AMN1-AS1, AMPD3, ANAPC13, ANAPC5, ANGEL1, ANGPTL4, ANKRD11, ANKRD12, ANKRD13C, ANKRD13C-DT, ANKRD17, ANKRD17-DT, ANKRD23, ANKRD24, ANKRD33BP1, ANKRD39, ANKRD40, ANKRD44, ANKZF1, ANO10, ANO4, ANO8, ANP32E, ANTKMT,
ANXA2, ANXA2R, ANXA4, ANXA7, AOAH, AOPEP, AP000769.2, AP000781.1, AP001160.2, AP001160.3, AP001269.4, AP001412.1, AP002815.1, AP003064.2, AP004609.3, AP005329.3, AP1G1, AP1S2, AP2A1, AP3B1, AP3M2, AP3S1, AP3S2, AP4B1, AP4M1,
AP5M1, APAF1, API5, APOBEC3H, APOLD1, APPL2, AQP3, AQR, ARAP1, ARAP2, ARAP2-AS1, ARAP3, ARFRP1, ARHGAP1, ARHGAP15, ARHGAP21, ARHGAP25, ARHGAP26, ARHGAP27, ARHGAP30, ARHGAP31-AS1, ARHGAP4, ARHGAP45, ARHGDIB, ARHGEF1,
ARHGEF12, ARHGEF19, ARHGEF3, ARHGEF37, ARHGEF7, ARID1A, ARID1B, ARID2, ARID4A, ARID5A, ARID5B, ARIH1, ARK2N, ARL14EP, ARL4A, ARL5A, ARL6IP4, ARL6IP5, ARL6IP6, ARL8B, ARMC1, ARMC7, ARMH4, ARPC1B, ARPC5L,
ARPP19, ARRB1, ARRDC2, ARRDC3, ARRDC3-AS1, ARSG, ASAH1, ASAP3, ASB14, ASF1A, ASF1B, ASNS, ASPSCR1, ATAD2, ATAD2B, ATAD3A, ATF2, ATF6, ATF6-DT, ATF7IP, ATG101, ATG12, ATG14, ATG16L1, ATG2A,
ATG4B, ATG4C, ATG5, ATG9A, ATG9B, ATL1, ATL2, ATM, ATN1, ATOSA, ATP13A3, ATP13A4, ATP1A1, ATP1B3, ATP2B1, ATP5MC3, ATP5MJ, ATP5PF, ATP6V0D1, ATP6V0D1-DT, ATP6V1D, ATP6V1H, ATP7B, ATP8B1-AS1, ATPAF1,
ATR, ATXN1L, ATXN2L, ATXN7, ATXN7L1, ATXN7L3B, AUH, AUP1, AURKAIP1, AVL9, AVPI1, B3GALNT2, B3GALT9, B3GAT3, B4GALT1, B4GALT3, B4GALT4, B4GALT7, BACH2, BAG2, BANCR, BANF1, BARHL1, BAZ1B, BAZ2A,
BBLN, BBS10, BBS7, BBS7-DT, BBX, BCAR3, BCDIN3D, BCKDHA, BCL11B, BCL2, BCL3, BCL6, BCL7B, BCL9, BCL9L, BCORL1, BCR, BCS1L, BDP1, BFAR, BHLHE40, BHLHE40-AS1, BIN2, BIRC2, BIRC3,
BIRC6, BLOC1S6, BMS1, BMS1P1, BMS1P4, BMS1P4-AGAP5, BNIP1, BNIP3L, BOD1, BORCS5, BORCS8, BPGM, BRCA1, BRF2, BRI3, BRIX1, BROX, BRPF3, BRWD1, BTBD19, BTBD8, BTD, BTG1, BTN2A1, BTNL12P,
BUD13, BUD13-DT, BUD23, C10orf95-AS1, C11orf21, C11orf58, C11orf68, C11orf98, C12orf42, C14orf93, C15orf40, C16orf46, C16orf54, C17orf100, C17orf75, C19orf12, C1GALT1C1, C1orf174, C2CD2, C2CD2L, C2CD3, C2CD5, C2orf42, C3orf38, C5orf22,
C5orf24, C5orf34, C6orf62, C6orf89, C8orf33, C8orf44, C9orf43, C9orf72, C9orf78, CA11, CAAP1, CAB39, CAB39L, CABLES2, CAD, CALM1, CALM2, CALM3, CAMK1D, CAMKMT, CAMLG, CAND1, CAP1, CAPN12, CAPNS1,
CAPRIN1, CARD19, CARD8, CARF, CARNMT1, CASC11, CASK, CASKIN2, CASP1P2, CASP8, CASP8AP2, CASP9, CAST, CATSPERD, CBFB, CBLL1, CBLN3, CBR3-AS1, CBR4, CBX3P2, CCAR1, CCAR2, CCDC102B, CCDC117, CCDC121,
CCDC125, CCDC14, CCDC15, CCDC18, CCDC28A, CCDC28A-AS1, CCDC38, CCDC57, CCDC59, CCDC66, CCDC7, CCDC77, CCDC83, CCDC85C, CCDC88A, CCDC88C, CCDC9, CCDC91, CCDC97, CCL27, CCL28, CCM2, CCNA2, CCNC, CCND3,
CCNDBP1, CCNG2, CCNH, CCNI, CCNL1, CCNL2, CCNT1, CCNT2, CCP110, CCPG1, CCR3, CCR8, CCT3, CCT6B, CCT7, CCZ1P1, CD101-AS1, CD109, CD164, CD247, CD27, CD274, CD28, CD2AP, CD47,
CD53, CD55, CD59, CD63, CD72, CD80, CD96, CDC123, CDC14B, CDC16, CDC37L1, CDC37L1-DT, CDC40, CDC42SE1, CDC42SE2, CDC45, CDC50A, CDC73, CDCA2, CDCA3P1, CDCA7L, CDIPT, CDIPTOSP, CDK11B, CDK13,
CDK17, CDK5RAP1, CDK5RAP2, CDK6, CDK6-AS1, CDKL3, CDKN1B, CDKN2AIP, CDKN2B, CDKN2D, CDNF, CENPC, CENPE, CENPM, CENPP, CENPU, CEP120, CEP128, CEP164, CEP170, CEP192, CEP44, CEP63, CEP76, CEP78,
CEP85L, CEP95, CERS5, CERT1, CFAP119, CFAP298, CFAP298-TCP10L, CFAP44, CFAP45, CFAP52, CFAP69, CFAP69P1, CFAP97, CFDP1, CFL1, CFLAR, CGGBP1, CHCHD1, CHCHD2, CHCHD3, CHD1, CHD1L, CHD2, CHD9, CHIC2,
CHIT1, CHLSN, CHMP1B, CHMP7, CHORDC1, CHRM3-AS2, CHST2, CILK1, CIPC, CIRBP, CIRSR, CISH, CITED2, CITED4, CKAP2L, CLASP1, CLEC2D, CLK3, CLN5, CLNS1A, CLOCK, CLPB, CLPP, CLPX, CLTC,
CLUH, CMAHP, CMC1, CMC2, CMTM3, CMTR2, CNBD2, CNEP1R1, CNNM3, CNOT11, CNOT12, CNOT6, CNOT6L, CNOT8, CNPPD1, CNST, CNTRL, COA1, COA5, COA6, COA6-AS1, COG2, COG8, COL19A1, COL20A1,
COL9A2, COMMD1, COMMD10, COMMD2, COMMD5, COMMD6, COMMD8, COP1, COPS2, COPS4, COPS5, COPS7A, COPS7B, COPS8, COPS8-DT, COQ3, CORO1A, CORO7, COX14, COX16, COX18, COX19, COX6C, COX7A2, CPB2-AS1,
CPEB2, CPEB2-DT, CPEB3, CPEB4, CPED1, CPLANE1, CPLANE2, CPPED1, CPSF1, CPSF3, CPSF4, CRADD, CRAMP1, CRBN, CREB3, CREB5, CREBL2, CREBRF, CRKL, CRLS1, CROCCP2, CRTC2, CRTC3, CRYBG2, CRYZ,
CSAD, CSGALNACT2, CSGALNACT2-DT, CSKMT, CSNK1A1, CSNK1G2, CSNK2B, CSTF2T, CSTPP1, CTC1, CTCF, CTDP1, CTDSP1, CTDSP2, CTH, CTLA4, CTNNB1, CTNNBL1, CTR9, CTSC, CTSH, CTU1, CUEDC2, CUL2, CUL4A,
CUL7, CUTALP, CWC15, CWC27, CWF19L1, CYB5D2, CYBA, CYFIP2, CYLD, CYP1B1, CYP20A1, CYP2R1, CYP4V2, CYREN, CYRIB, CYTH1, CYTH2, DAB1, DAG1, DAPK1, DAPP1, DAZAP2, DBF4, DBP, DCAF11,
DCAF17, DCAF4, DCAF5, DCAF7, DCDC1, DCK, DCLRE1A, DCLRE1B, DCP1A, DCP1B, DCPH1, DCTN5, DCTN6, DCTN6-DT, DDB2, DDHD2, DDIT4, DDX1, DDX17, DDX18, DDX19A, DDX19A-DT, DDX19B, DDX23, DDX39B,
DDX39B-AS1, DDX4, DDX5, DDX51, DDX55, DDX6, DDX60L, DEF6, DEF8, DEGS1, DEK, DENND1B, DENND2C, DENND2D, DENND4A, DERA, DET1, DGCR8, DGKA, DGKB, DGKD, DGKE, DGLUCY, DHFR2, DHRS13,
DHRS4-AS1, DHRS7B, DHTKD1, DHX16, DHX29, DHX33, DHX40, DHX8, DIAPH1, DICER1, DICER1-AS1, DIS3, DIS3L2, DIXDC1, DLG2, DLGAP2-AS1, DLX1, DMAP1, DMGDH, DMXL1, DNAAF19, DNAI4, DNAJA2, DNAJA2-DT, DNAJB1,
DNAJB12, DNAJB14, DNAJB2, DNAJB4, DNAJB6, DNAJB9, DNAJC11, DNAJC2, DNAJC24, DNAJC25, DNAJC25-GNG10, DNAJC3, DNAJC30, DNM2, DNMT1, DOCK10, DOCK11, DOCK8, DOK2, DORIP1, DPAGT1, DPEP2, DPH1, DPH5, DPH5-DT,
DPH7, DPM1, DPM3, DPP3, DPP9, DPY19L3, DPY19L3-DT, DPY19L4, DR1, DRAP1, DRC9, DRG2, DROSHA, DSCAM-IT1, DSTYK, DTWD1, DUS1L, DUSP10, DUSP11, DUSP23, DUSP6, DYNC1I2, DYNLT2, DYNLT2B, DYRK2,
E2F2, EAF2, EAPP, ECE1, ECE2, ECT2, EDC4, EDEM1, EEF1A1, EEF1A1P23, EEF1A1P24, EEF1AKMT2, EEF1B2, EEFSEC, EEPD1, EFCAB7, EFHB, EFNA3, EFTUD2, EGLN2, EI24, EIF1AD, EIF1AX, EIF1AY, EIF1B,
EIF2A, EIF2AK1, EIF2B2, EIF2B3, EIF2D, EIF2S1, EIF3F, EIF3G, EIF3M, EIF4A1, EIF4A2, EIF4E2, EIF4E3, EIF4G2, EIF5A, EIF5B, EIF6, ELAC1, ELAC2, ELAPOR2, ELF1, ELF2, ELK3, ELK4, ELMO1,
ELP2, EMB, EMC9, EME1, EME2, EMG1, EMG1-1, EML2, EML2-AS1, EML3, EMP3, ENDOD1, ENDOG, ENDOV, ENO3, ENPP3, ENSG00000064489, ENSG00000111850, ENSG00000115239, ENSG00000120709, ENSG00000122043, ENSG00000130703, ENSG00000139323, ENSG00000156273, ENSG00000159216,
ENSG00000163156, ENSG00000164053, ENSG00000166272, ENSG00000171570, ENSG00000176659, ENSG00000177337, ENSG00000181222, ENSG00000183308, ENSG00000184220, ENSG00000186301, ENSG00000186854, ENSG00000188002, ENSG00000188185, ENSG00000196096, ENSG00000196295, ENSG00000196605, ENSG00000196826, ENSG00000197912, ENSG00000197943, ENSG00000201423, ENSG00000202360, ENSG00000203441, ENSG00000203497, ENSG00000203804, ENSG00000205534,
ENSG00000212127, ENSG00000214145, ENSG00000215154, ENSG00000215483, ENSG00000215838, ENSG00000215878, ENSG00000219392, ENSG00000220804, ENSG00000223282, ENSG00000223508, ENSG00000223745, ENSG00000224032, ENSG00000224358, ENSG00000224988, ENSG00000225205, ENSG00000225632, ENSG00000225650, ENSG00000225720, ENSG00000225938, ENSG00000225979, ENSG00000226200, ENSG00000226419, ENSG00000226435, ENSG00000226580, ENSG00000226803,
ENSG00000226862, ENSG00000227540, ENSG00000227776, ENSG00000228144, ENSG00000228242, ENSG00000228288, ENSG00000228293, ENSG00000228323, ENSG00000228801, ENSG00000228839, ENSG00000229228, ENSG00000229590, ENSG00000229666, ENSG00000229922, ENSG00000230124, ENSG00000230438, ENSG00000230530, ENSG00000230641, ENSG00000230866, ENSG00000231304, ENSG00000231467, ENSG00000232065, ENSG00000232104, ENSG00000232118, ENSG00000232504,
ENSG00000232701, ENSG00000232912, ENSG00000233529, ENSG00000233565, ENSG00000233672, ENSG00000233797, ENSG00000233825, ENSG00000233937, ENSG00000234174, ENSG00000234388, ENSG00000234509, ENSG00000234663, ENSG00000234784, ENSG00000234961, ENSG00000235058, ENSG00000235214, ENSG00000235354, ENSG00000235701, ENSG00000235785, ENSG00000236021, ENSG00000236940, ENSG00000237073, ENSG00000237298, ENSG00000237945, ENSG00000239600,
ENSG00000239969, ENSG00000240875, ENSG00000241641, ENSG00000244157, ENSG00000244490, ENSG00000244879, ENSG00000245059, ENSG00000245281, ENSG00000245904, ENSG00000245958, ENSG00000246250, ENSG00000246560, ENSG00000247199, ENSG00000247324, ENSG00000248275, ENSG00000248925, ENSG00000249494, ENSG00000250299, ENSG00000251131, ENSG00000251445, ENSG00000251535, ENSG00000252211, ENSG00000253413, ENSG00000253603, ENSG00000253669,
ENSG00000254010, ENSG00000254119, ENSG00000254483, ENSG00000254699, ENSG00000254732, ENSG00000254791, ENSG00000254860, ENSG00000254887, ENSG00000255139, ENSG00000255432, ENSG00000255507, ENSG00000255508, ENSG00000255517, ENSG00000255568, ENSG00000256206, ENSG00000256594, ENSG00000256632, ENSG00000256966, ENSG00000257221, ENSG00000257489, ENSG00000257839, ENSG00000258091, ENSG00000258539, ENSG00000258623, ENSG00000258633,
ENSG00000258658, ENSG00000258790, ENSG00000258924, ENSG00000259003, ENSG00000259066, ENSG00000259164, ENSG00000259334, ENSG00000259372, ENSG00000259424, ENSG00000259467, ENSG00000259522, ENSG00000259632, ENSG00000259747, ENSG00000259826, ENSG00000259943, ENSG00000259953, ENSG00000259984, ENSG00000260018, ENSG00000260170, ENSG00000260233, ENSG00000260475, ENSG00000260608, ENSG00000260669, ENSG00000260778, ENSG00000261202,
ENSG00000261208, ENSG00000261416, ENSG00000261423, ENSG00000261485, ENSG00000261553, ENSG00000261717, ENSG00000262099, ENSG00000263020, ENSG00000263809, ENSG00000263884, ENSG00000263917, ENSG00000264057, ENSG00000264289, ENSG00000264538, ENSG00000264659, ENSG00000264920, ENSG00000265118, ENSG00000266575, ENSG00000266904, ENSG00000266969, ENSG00000266981, ENSG00000267002, ENSG00000267140, ENSG00000267282, ENSG00000267314,
ENSG00000267340, ENSG00000267598, ENSG00000267699, ENSG00000267740, ENSG00000268400, ENSG00000268750, ENSG00000268997, ENSG00000269054, ENSG00000269181, ENSG00000269590, ENSG00000270024, ENSG00000270149, ENSG00000270427, ENSG00000270562, ENSG00000271040, ENSG00000271099, ENSG00000271538, ENSG00000271853, ENSG00000271855, ENSG00000271949, ENSG00000271991, ENSG00000272081, ENSG00000272086, ENSG00000272162, ENSG00000272172,
ENSG00000272277, ENSG00000272524, ENSG00000272617, ENSG00000272662, ENSG00000272663, ENSG00000272677, ENSG00000272734, ENSG00000272741, ENSG00000272869, ENSG00000272888, ENSG00000273106, ENSG00000273154, ENSG00000273155, ENSG00000273269, ENSG00000273345, ENSG00000273734, ENSG00000274086, ENSG00000274114, ENSG00000274322, ENSG00000274430, ENSG00000275198, ENSG00000275693, ENSG00000276302, ENSG00000276784, ENSG00000276805,
ENSG00000276873, ENSG00000276991, ENSG00000277108, ENSG00000277602, ENSG00000277782, ENSG00000277916, ENSG00000277922, ENSG00000278013, ENSG00000278050, ENSG00000278144, ENSG00000278382, ENSG00000278863, ENSG00000279040, ENSG00000279114, ENSG00000279140, ENSG00000279155, ENSG00000279257, ENSG00000279407, ENSG00000279601, ENSG00000279742, ENSG00000279799, ENSG00000279901, ENSG00000279908, ENSG00000280014, ENSG00000280015,
ENSG00000280129, ENSG00000280161, ENSG00000280194, ENSG00000280326, ENSG00000280331, ENSG00000280367, ENSG00000280404, ENSG00000280530, ENSG00000280571, ENSG00000280987, ENSG00000281311, ENSG00000281501, ENSG00000282827, ENSG00000283208, ENSG00000283224, ENSG00000283321, ENSG00000283352, ENSG00000283515, ENSG00000283549, ENTPD3-AS1, EOLA2, EOLA2-DT, EP300, EPB41, EPC1,
EPC1-AS1, EPCIP-AS1, EPG5, EPM2AIP1, EPN1, EPRS1, EPSTI1, ERBB2, ERCC1, ERCC6L2, ERCC6L2-AS1, ERF, ERGIC2, ERI1, ERICH1, ERICH3, ERLEC1, ERMARD, ERMP1, ESF1, ESPN, ESYT1, ESYT2, ETAA1, ETFA,
ETFBKMT, ETS1, ETS1-AS1, ETV3, EVA1B, EVI2A, EVI2B, EVL, EXD3, EXOC2, EXOC4, EXOC5, EXOSC2, EXOSC3, EXOSC5, EXOSC6, EXPH5, EXT2, EXTL2, EXTL3, EXTL3-AS1, EYA2, F8, FAAP20, FAM107B,
FAM111A, FAM111A-DT, FAM114A2, FAM117A, FAM117B, FAM124B, FAM13A, FAM161A, FAM162A, FAM187A, FAM193A, FAM216A, FAM221B, FAM227B, FAM228B, FAM43A, FAM78A, FAM8A1, FANCG, FANCM, FAR1, FAS, FASTKD3, FASTKD4, FASTKD5,
FBXL14, FBXL17, FBXL18, FBXL20, FBXO15, FBXO22, FBXO24, FBXO32, FBXO34, FBXO34-AS1, FBXO36, FBXO38, FBXO4, FBXO45, FBXO6, FBXO8, FBXW2, FCHO2, FCMR, FEM1A, FGD3, FGF7, FGF9, FHIT, FICD,
FIG4, FIRRM, FIZ1, FKBP15, FKBP1A, FKBP3, FKBP7, FLI1, FLJ38576, FLT4, FLYWCH2, FMR1, FMR1-AS1, FNDC3B, FNTA, FNTB, FO704657.1, FOSB, FOSL1, FOSL2, FOXJ3, FOXN2, FOXN3, FOXN3-AS1, FOXP1,
FOXRED1, FPGT, FPGT-TNNI3K, FRA10AC1, FRAT1, FRAT2, FRG1, FRG1-DT, FRG1BP, FRG1CP, FRG1HP, FTSJ1, FTX, FUBP1, FUCA1, FUNDC2, FUZ, FYN, G3BP1, G3BP2, GABARAP, GABPA, GABPB1, GADD45A, GADD45B,
GALE, GALK2, GALNT11, GALNT3, GAN, GAR1, GAR1-DT, GARS1, GART, GAS1RR, GAS2, GATA3, GATAD2A, GBA1, GBF1, GCC2, GCFC2, GCLC, GCLM, GDF9, GDPD5, GEMIN7, GFER, GFI1B, GFM1,
GFM2, GGA2, GGACT, GGH, GGPS1, GHITM, GIMAP1, GIMAP1-GIMAP5, GIN1, GINM1, GINS1, GIPC2, GLIPR1, GLMP, GLRX5, GLTC1, GLUD1P2, GLUD1P3, GLUL, GMFB, GMFG, GNA15-DT, GNAI2, GNAQ, GNB2,
GNE, GNG2, GNL1, GOLGA1, GOLGA7, GOLGB1, GOLM2, GON7, GORASP1, GORASP2, GPA33, GPAM, GPANK1, GPBP1, GPBP1L1, GPD2, GPHN, GPN1, GPN3, GPR137, GPR146, GPR160, GPR171, GPR19, GPR65,
GPR68, GPS2, GPSM3, GPX1, GRAMD4, GRIFIN, GRK4, GRK6, GRPEL2, GSPT1, GSTCD, GSTO1, GTF2B, GTF2H2C, GTF2H4, GTF2IP12, GTF2IP4, GTF3C3, GTPBP1, GTPBP2, GTPBP3, GTPBP4, GTSE1, GTSE1-DT, GUCD1,
GUSB, GUSBP1, GVINP1, GVQW3, GYS1, H1-10, H1-2, H1-3, H1-9P, H2AC17, H2AC20, H2AC25, H2BC17, H2BC21, H2BC26, H2BC6, H3C10, H3C12, H4C11, H4C13, HACE1, HACL1, HADH, HADHB, HAPSTR1,
HARS1, HARS2, HAS2-AS1, HASPIN, HAT1, HBP1, HBS1L, HCFC1, HCP5, HDAC4, HDAC4-AS1, HDAC5, HDAC7, HDAC8, HDGF, HEATR1, HEATR5A, HEATR5A-DT, HEBP2, HELQ, HEMK1, HERC3, HERC5, HEXIM1, HEY2,
HHLA2, HIBADH, HIBCH, HIF1AN, HIGD1A, HIRA, HIRIP3, HK1, HMCES, HMGA1, HMGB1, HMGN1P16, HMGN4, HNRNPD, HNRNPL, HNRNPUL1, HOOK2, HPF1, HPS3, HPS4, HSD17B10, HSP90AA1, HSP90AB1, HSPA8P15, HSPD1,
HSPE1, HSPE1-MOB4, HTATSF1, HTD2, HTRA2, HTT, HUS1, HYAL3, HYCC1, IBA57, IBA57-DT, ICAM2, ICE1, ICOS, IDH1, IDH3B, IER2, IER5, IFI16, IFITM1, IFRD2, IFT140, IFT20, IFT27, IFT38,
IFT46, IFT56, IFT74, IGF1, IGF1R, IGFLR1, IGHMBP2, IGHV1-58, IKBIP, IKZF4, IKZF5, IL16, IL18RAP, IL23A, IL2RB, IL5, IL6ST, IL6ST-DT, ILF2, ILK, ILRUN, IMPDH1, ING1, ING3, ING4,
INO80C, INO80D, INO80E, INPP4B, INPP5B, INPP5D, INPP5F, INPP5K, INSIG1, INTS1, INTS10, INTS12, INTS14, INTS15, INTS4, INTS5, INTU, IPO4, IPO7, IPPK, IQCB1, IQCH, IQGAP2, IRAG1-AS1, IRAG2,
IRF1, IRF2, IRF2-DT, IRF2BP2, IRF2BPL, ISCA1, ISCU, ISG20, ISG20L2, ISM1, IST1, ISY1, ISY1-RAB43, ITGA4, ITGA5, ITGAE, ITGAL, ITGAV, ITGAX, ITGB1BP1, ITGB2, ITGB3BP, ITGB7, ITK, ITPKB,
ITPKB-IT1, ITPR2, ITPRIP, IVNS1ABP, JADE1, JADE2, JAK2, JAML, JARID2-AS1, JMJD1C, JMJD4, JMY, JPX, JRK, JSRP1, JUNB, JUND, KANSL1, KANSL1-AS1, KANSL3, KARS1, KAT6A, KAT6B, KATNB1, KBTBD2,
KBTBD3, KBTBD4, KCNA2, KCNAB2, KCNIP2-AS1, KCTD5, KCTD9, KDM1A, KDM1B, KDM3A, KDM4D, KDM5A, KDM5B, KDM5C, KHNYN, KIAA0232, KIAA0586, KIF22, KIF2A, KIFC1, KIZ, KLC2, KLC4, KLF13, KLF3,
KLF6, KLF7, KLHDC2, KLHDC9, KLHL17, KLHL2, KLHL20, KLHL24, KLHL25, KLHL32, KLHL6, KLK2, KLLN, KLRF2, KMT2A, KMT5B, KNSTRN, KPNA4, KPNB1, KPNB1-DT, KRABD2, KRAS, KRR1, KRT18P38, KRT18P39
